PMC8797064-CTM2-12-e692-s004.xlsx-Pairs Up-Reg miRNA - gene-Gene Name
Homo sapiens, Enrichr library Rummagene signatures

Study: PMC8797064
Set type: gene sets mined from supplementary tables of open-access papers
Resource: https://rummagene.com/

Labelled up (583):
DAAM1, FAM234B, CADPS, KCNQ5, WNT9A, SLC16A5, SLC8A3, GLIPR2, RIN2, RIMKLA, CAVIN1, REEP1, TBC1D9, HAPLN1, ATP6V1B2, PTK6, GALNT17, STAC, OLFM3, CDK5R1, DNAJA4, LONRF2, LILRB5, CDR2, KCTD12,
CALM3, PABPC3, LBH, OPRK1, CAMKK1, INPP4A, TIMP1, LHX4, TBCB, CD82, LRRTM1, MICA, MYO1D, RNF41, HPRT1, MYG1, SPOCK2, ARRDC4, MMP24, NDRG3, HCN4, SNX25, TSPYL6, PRC1, PAK1,
B3GALT1, SIDT1, LRRC38, TUFT1, GSK3B, FXYD6, UBFD1, LILRA4, GNG7, ACOT7, SEZ6, FRY, S1PR5, RAB11FIP5, CITED2, SLC8A1, NBEA, PLXND1, RNFT2, GABPB2, FAM241B, DLG3, RPS12, CCL4L2, LRRTM4,
PPP2R1A, IGSF3, ITGB3BP, CERK, ENC1, CCL4L1, NXPH4, PSPH, SPACDR, PCSK2, ANXA6, MAPT, NDEL1, BCL2A1, ATP6V1H, SEZ6L, NECAP1, LILRA2, NIT2, GOT2, CHURC1-FNTB, OLR1, SRD5A1, NLRC5, GGT7,
CCDC77, UQCC1, RUSC2, GAB3, ACVR1B, EPDR1, LSM11, CDKN3, GRAMD1B, BAG4, CDS1, PHTF1, AHNAK2, SHH, GNG13, AMIGO2, AP3D1, ANKEF1, NKRF, PAM, PRKCE, PFKM, SIRT2, PIM2, MAP7D2,
NSF, DISP2, NSG1, TTC7B, BASP1, PLSCR1, KIT, TACC2, ATP6V1C1, LILRA3, PRICKLE1, IL13RA1, CLSTN3, B3GAT1, CCL4, DDX17, GPX3, PLCXD2, RFK, TRPC7, BTRC, KIAA1549L, SYNGR2, SVOP, ADARB1,
TAGLN3, PAQR8, PCNX2, MAPK9, TSPAN11, LYN, RAP1GAP, KCNC4, NOS1, PLEKHA5, NKIRAS1, GPR176, PDE1B, RDH13, TESMIN, SSTR3, PLCL2, SCN1A, ATP6V1A, CADM3, SYNJ1, PPFIA4, NPTN, ANXA11, TMC3,
XK, UBE2O, ID3, VWA1, LRP10, STAT4, SIGLEC10, CMTM7, LIN7A, RPL4, FGF9, NCEH1, EEIG2, GREM2, RUSC1, ONECUT2, CNR1, PLCB4, REEP2, GLP1R, NRN1, PIR, CACNA2D3, PTAFR, S100A1,
CEP55, ST8SIA2, PLA2G5, ATP8A2, DAD1, SLC7A11, TUSC3, ZMAT4, PIK3CG, RAB3A, TRIP13, LILRB2, LHPP, GNB5, NNMT, RBM24, PABPC1, ENTPD3, SLITRK3, ROM1, GABARAPL1, EHD3, TMEM98, LILRA6, CDH13,
CYFIP2, SLC60A1, NMI, FSTL4, AKAP12, PPP1R14A, SPTAN1, DGKB, KCNQ3, KLK10, CDC42EP1, TBC1D8, GPC3, S100A8, RAB15, LMTK2, ATP6V0A1, HERC6, CACNB2, NDRG4, IRAG1, KIF3C, TMEM132B, CPNE4, GOT1,
MAP3K20, HSDL1, GRM1, HSPA12A, ZDBF2, CREG2, DACH1, KCNJ3, SPATS2, CYBRD1, CTIF, BEND5, PCP4L1, FAIM2, PPP2R5D, SNAP91, TSPYL1, WNT4, ELAVL4, DZIP3, NAPB, YWHAH, TNFSF13B, DNM1, MAFB,
RAB9B, EPHA7, ZDHHC22, FGF12, NAP1L2, PRPF19, METRN, SLC4A10, RTBDN, IFIT2, MDH1, CORO2A, GPRIN1, MCAM, TTC8, PHLPP2, CACNB3, NREP, TTC9, TRIM32, PNMA8B, GPR137B, MLLT11, HECW1, HS6ST2,
SOX17, SPRED1, UCHL1, ADAMTS2, NELL2, ELAVL2, FAXC, TENM3, PDGFD, SYT2, IGLON5, NUDT11, KATNB1, BEX2, CEP170B, ABCG4, TRIM56, GRM8, HUNK, ALK, ATL3, PTDSS1, KCNC1, TTC39A, ATRNL1,
SV2B, FOLR2, ZNF25, B3GALNT1, ATXN7L3, RALGPS2, MYH10, GDA, ATP1A1, PAQR4, SNCG, SCN9A, SGSM1, YWHAG, NUDT10, LRRC75A, PACRG, FYB1, SUSD4, GABARAPL3, LHFPL4, FGFRL1, MICB, SNX10, TYRO3,
SV2A, TUBB3, RPS4X, KCNS2, PCYOX1L, FOXQ1, SLC6A17, SAMD4A, MYOM1, CPEB3, FOLR3, BAMBI, MYD88, RAB3C, GSPT2, CYGB, RIMBP2, ELAPOR1, CAMK2D, PTPRN2, CLCN6, RWDD2A, PTER, PANX1, WWTR1,
BARHL1, KCNA4, PNMA8A, CACNA1B, MOAP1, NCALD, CYB561, MGP, MAGEL2, PHF24, UNC80, NRG1, OSBPL10, PGM2L1, SELENBP1, RGS4, ADD2, APBA1, KCNK3, SPTB, CNTNAP1, DCX, GNAS, IL34, SLC25A12,
SPPL2A, TSPAN13, PLBD2, EID2B, VRK1, KDM5D, MEIS2, NR2F2, TJP2, SLC41A2, CCL19, CCDC28A, FRAS1, VDAC3, SLC2A6, PAIP2B, RNMT, ALDH1A1, WASF2, DOK6, PKM, SLIT2, TCAF1, MAGED1, PTPN3,
LRRN3, XKR8, FXYD6P3, DNAJC12, INA, SCN5A, QPCT, ARHGEF11, GPI, GLS, LPAR1, L1CAM, CAPRIN2, STXBP1, LIMK1, INPP5F, SELE, NSG2, SLC17A8, FARSB, TUBB2A, AAK1, MAPRE3, CAMK2G, NRBP1,
CHRM2, NCDN, FOCAD, MAP2K4, TRANK1, EPHA5, DCC, NPAS1, SMAD6, ID1, SCG2, KIF21B, SORCS3, ATCAY, ANKRD6, SLC9A6, XKR4, GLTP, LRRC2, B4GALT6, TP53, BEX1, NHS, FRRS1L, RBFOX2,
PHOX2B, PARM1, HSPA1B, EEF1A2, TPRG1L, HOXA5, ASGR2, SERPINA1, DHRS11, DDAH2, FIBCD1, COCH, PCSK1, STX1B, GNG3, GFOD1, OPCML, COMT, PTPRU, SIGLEC16, DDX24, OTP, SLC38A12, TSPAN2, NT5DC3,
PSMD12, PIK3AP1, ASS1, FRMPD4, SCAMP5, CDH8, KSR2, SAMSN1, SH3BGRL2, RNF128, FPGT, VSTM5, ARL6IP6, CMAS, SPRY2, LILRA1, SDHD, MANEAL, SYNGR1, ENO2, HK1, TNFSF13, TMBIM1, GJD2, CUX2,
AJUBA, S100B, GABRA3, BSN, MSC, SLC1A5, ATP1A3, GNA12, ATP2B3, DMTN, GNG4, ELOVL4, GDF7, SLC67A2, SIGLEC11, PLCXD3, AP3B2, NMNAT2, NEFH, KCNB1, CALCA, WNT11, ATP2B4, LRP8, ACLY,
KIAA0513, ENG, ARHGAP44, ACTC1, FBXL2, SLC9A7, NXPH3, OCRL, LILRB1, DDX3Y, PTGER4, RIMS4, SYP, WDR54, TPGS2, SAMD5, IQSEC1, SLF1, SLC24A3, DENND2D, FTL, SPRYD3, RTN2, PTGFR, SCN8A,
SV2C, SPINT2, FNTB, HSPA4L, CKAP2, PI4KA, PAK3, PDE4A
